Organism: Mus musculus
Source: Mouse Genome Informatics, Mammalian Phenotype annotations of single-gene genotypes

Genes whose perturbation gives this phenotype (12):
- Apaf1 (apoptotic peptidase activating factor 1): Apaf1<Gt(IRESBetageo)XIX18Pgr>/Apaf1<Gt(IRESBetageo)XIX18Pgr> PMID:9753320
- Arx (aristaless related homeobox): Arx<tm1Kki>/Y PMID:12379852
- Celsr3 (cadherin, EGF LAG seven-pass G-type receptor 3): Celsr3<tm1Agof>/Celsr3<tm1Agof> PMID:15778712
- Dab1 (disabled 1): Dab1<tm1Cpr>/Dab1<tm4Cpr> PMID:15249135; Dab1<tm2Cpr>/Dab1<tm2Cpr> PMID:10959835; Dab1<tm1Cpr>/Dab1<tm3.1Cpr> PMID:11830577; 5 more
- Fkrp (fukutin related protein): Fkrp<tm1Scbr>/? PMID:26306834
- Foxc1 (forkhead box C1): Foxc1<hith>/Foxc1<hith> PMID:17715063
- Mapk8ip3 (mitogen-activated protein kinase 8 interacting protein 3): Mapk8ip3<tm1Plhn>/Mapk8ip3<tm1Plhn> PMID:15572149
- Marcks (myristoylated alanine rich protein kinase C substrate): Marcks<tm1Pjb>/Marcks<tm1Pjb> PMID:7862670
- Napa (N-ethylmaleimide sensitive fusion protein attachment protein alpha): Napa<hyh>/Napa<hyh> PMID:14758363
- Psen1 (presenilin 1): Psen1<tm1Bdes>/Psen1<tm1Bdes> PMID:10421573
- Reln (reelin): Reln<rl>/Reln<rl> PMID:11830577; Reln<rl-5J>/Reln<rl-5J>; Reln<tm1.1Mhat>/Reln<tm1.1Mhat> PMID:25788693
- Trp73 (transformation related protein 73): Trp73<tm1(cre)Agof>/Trp73<tm1(cre)Agof> PMID:19805388

Further genes annotated to more specific terms (7):
Adgrg1 Dmrta2 Kit Lamc1 Neurog2 Pomgnt1 Prx

Phenotype: abnormal cortical marginal zone morphology
any structural anomaly of the developing superficial cortical layer located just under the pia matter
Identifier: MP:0000792
Synonyms: abnormal MZ morphology
Parent terms: is a abnormal telencephalon development
Child terms with annotated genes: abnormal Cajal-Retzius cell morphology (10)
